BONE
Homo sapiens, Enrichr library TISSUES Experimental 2025

Set type: genes or proteins expressed in a tissue or cell type
Resource: https://tissues.jensenlab.org/Search

Genes (488):
ACAN, ACOT13, ACTA2, ACTG1, ACTN1, ACTN4, ACTR2, ADAR, ADH5, ANP32B, ANXA1, ANXA2, ANXA5, AP2M1, APCDD1L, APLP2, APP, ARF1, ARFGAP3, ARHGDIA, ARPC2, ASPH, ATF4, ATP1A4, ATP2A2,
ATP5F1B, ATP5F1C, ATP6V0C, ATP6V1G1, ATRN, AXL, B2M, BCAR1, BGN, BSG, BTG1, BTN3A3, C1D, C1R, CA12, CALD1, CALM2, CALM3, CALR, CALU, CANX, CAP1, CAPN10, CAPNS1, CAPRIN1,
CAV1, CAVIN1, CCDC80, CCN2, CCND1, CCNI2, CCT2, CCT3, CCT4, CCT5, CCT6A, CCT7, CD59, CD63, CD74, CD99, CDK2AP1, CDV3, CELF1, CEMIP, CHD4, CHD9, CHORDC1, CIRBP, CKAP2,
CLEC11A, CLIC1, CLIC4, CLU, COL11A1, COL12A1, COL1A1, COL1A2, COL2A1, COL3A1, COL4A1, COL4A2, COL5A1, COL5A2, COL6A1, COL6A2, COL6A3, COL8A1, COMP, COPB1, COPE, CRISP3, CSDE1, CSNK1A1, CST3,
CTNNA1, CTSA, CTSB, CTSD, CTSL, CXCL12, CXXC1, CYFIP1, DAB2, DCN, DDOST, DDX17, DDX5, DEK, DNPEP, DPYSL3, DRAP1, DSTN, DUSP12, EEF1A1, EEF1B2, EEF1D, EFR3A, EIF1, EIF2S1,
EIF2S2, EIF3CL, EIF3D, EIF3E, EIF3H, EIF3L, EIF3M, EIF4A1, EIF4A2, EIF4B, EIF4G1, EIF4G2, EIF4H, EIF5, EIF5AL1, EIF6, EMP3, ENO1, ENSA, EPAS1, ERICH1, EXOSC3, FAM120A, FBN1, FKBP1A,
FKBP3, FKBP9, FLNA, FMOD, FN1, FOXRED2, FSTL1, FTH1, FTL, GAPDH, GARS1, GAS6, GLO1, GNAI2, GNAS, GRN, H1-0, H1-10, H3-3B, HAPLN1, HBA2, HBB, HDLBP, HIC1, HLA-B,
HLA-C, HLA-DQA1, HLA-E, HMCN2, HMGA1, HMGB1, HMGB2, HMGN1, HMGN2, HNRNPA1, HNRNPA2B1, HNRNPA3, HNRNPC, HNRNPD, HNRNPDL, HNRNPK, HNRNPU, HRNR, HSP90AA1, HSP90B1, HSPA5, HSPA8, HSPA9, HSPB1, HSPD1,
HTRA1, ID1, IFNE, IGFBP3, IGFBP4, ILF2, ILF3, IPO5, ITGA11, ITGA3, ITGB1, ITM2A, JOSD2, KHDRBS1, KLHL21, KLKB1, KRT81, L1TD1, LAMC1, LAPTM4A, LAPTM4B, LDHA, LGALS3BP, LMAN2, LMNA,
LOC112694756, LOX, LOXL2, LRRC75A, LRRFIP1, LTBP1, LUM, LY6G5B, LYZ, M6PR, MAGED1, MAGED2, MAP4, MAP4K4, MCL1, MCRIP2, METTL9, MLEC, MMP12, MMP2, MORF4L1, MORF4L2, MPP2, MRC2, MRPL13,
MRPS22, MYH9, MYL12A, MYL12B, MYL6, MYL9, NACA, NAP1L1, NDRG1, NDUFV1, NFYC, NIBAN2, NNMT, NOP53, NPC2, NPM1, NUCKS1, OAZ1, OS9, OSTC, P4HB, PA2G4, PABPC1, PALLD, PCOLCE,
PDE6B, PDIA6, PDLIM5, PEA15, PENK, PFN1, PGAM4, PGK1, PHAX, PHB1, PHB2, PKM, PLD3, PLP2, PNN, POSTN, POTEF, PPIA, PPIB, PPP2R1A, PRDX1, PRKCSH, PRMT1, PRPF8, PRSS23,
PSMB4, PSMB7, PSMC3, PTMA, PTP4A2, PTTG1IP, RAB31, RACK1, RAD23A, RAN, RBBP7, RFPL4A, RGPD4, RHOA, RNASE1, RNASEH1, RPL10A, RPL11, RPL12, RPL13A, RPL14, RPL15, RPL18, RPL18A, RPL19,
RPL21, RPL22, RPL23, RPL23A, RPL26, RPL27, RPL27A, RPL28, RPL29, RPL3, RPL30, RPL31, RPL32, RPL35, RPL35A, RPL36A, RPL37, RPL37A, RPL38, RPL39, RPL4, RPL5, RPL6, RPL7, RPL7A,
RPL8, RPL9, RPLP0, RPLP1, RPLP2, RPN2, RPS10, RPS11, RPS12, RPS13, RPS14, RPS15, RPS15A, RPS16, RPS17, RPS19, RPS2, RPS20, RPS21, RPS23, RPS24, RPS25, RPS27, RPS27A, RPS3,
RPS3A, RPS4X, RPS5, RPS6, RPS7, RPS8, RPS9, RPSA, RTF2, RTN4, RUVBL2, SAMD4B, SCD, SDC2, SDCBP, SDF4, SEC31A, SEC61A1, SEPTIN2, SEPTIN7, SERBP1, SERP1, SERPINB6, SERPINE1, SERPINE2,
SERPINF1, SERPINH1, SET, SF3B2, SFTPA2, SKP1, SLC25A3, SLC25A5, SLC25A6, SNRNP200, SNRPB, SNRPN, SOD1, SOD2, SPARC, SPTAN1, SPTBN1, SQSTM1, SRP14, SRP9, SRPRA, SRSF2, SRSF3, SRSF5, SSR2,
STMN1, SUMO2, SURF4, SYNCRIP, SZRD1, TACC2, TAGLN, TAGLN2, TCF7L2, TGFB1, TGFBI, TGOLN2, THBS1, THBS2, THY1, TIMP1, TIMP2, TIMP3, TLE5, TMBIM6, TMED2, TMED4, TMED9, TMEM123, TMEM236,
TMEM248, TMEM69, TMSB10, TMSB4X, TNNC1, TOP2A, TPI1, TPM3, TPT1, TTC3, TUBA1A, TUBA1B, TUBA1C, TUBB4A, TUT1, TXNDC5, TXNIP, TYMS, UBA1, UBA52, UBB, UBC, UBE2V1, UBR4, UQCRB,
USP1, UTP20, VCL, VCP, VIM, XRCC5, XRCC6, YBX1, YWHAB, YWHAE, YWHAQ, YY1, ZNF816
